# LINC01947

Organism: Homo sapiens
Source: Enrichr library lncHUB lncRNA Co-Expression
Set type: genes whose expression correlates most with the named gene across public RNA-seq samples
Resource: https://amp.pharm.mssm.edu/lnchub/

Genes (100):
- CMTM1 (CKLF like MARVEL transmembrane domain containing 1)
- ANKRD20A1 (ankyrin repeat domain 20 family member A1)
- TAS2R30 (taste 2 receptor member 30)
- NDUFAF6 (NADH:ubiquinone oxidoreductase complex assembly factor 6)
- GPR174 (G protein-coupled receptor 174)
- CDK6 (cyclin dependent kinase 6)
- TAS2R41 (taste 2 receptor member 41)
- OR13D1 (olfactory receptor family 13 subfamily D member 1)
- CERKL (CERK like autophagy regulator)
- CD244 (CD244 molecule)
- S100Z (S100 calcium binding protein Z)
- LPAR4 (lysophosphatidic acid receptor 4)
- MED12L (mediator complex subunit 12L)
- SPDYE17 (speedy/RINGO cell cycle regulator family member E17)
- ANKRD44 (ankyrin repeat domain 44)
- IL18RAP (interleukin 18 receptor accessory protein)
- FAM217A (family with sequence similarity 217 member A)
- OR13F1 (olfactory receptor family 13 subfamily F member 1)
- HTR1F (5-hydroxytryptamine receptor 1F)
- OR13C8 (olfactory receptor family 13 subfamily C member 8)
- GAB3 (GRB2 associated binding protein 3)
- PDE7A (phosphodiesterase 7A)
- OR2L5 (olfactory receptor family 2 subfamily L member 5)
- RERG (RAS like estrogen regulated growth inhibitor)
- GRIFIN (galectin-related inter-fiber protein)
- ANKRD20A3P (ankyrin repeat domain 20 family member A3, pseudogene)
- SHPRH (SNF2 histone linker PHD RING helicase)
- LRRC28 (leucine rich repeat containing 28)
- OR13C3 (olfactory receptor family 13 subfamily C member 3)
- ANKRD20A4P (ankyrin repeat domain 20 family member A4, pseudogene)
- C6orf163 (chromosome 6 open reading frame 163)
- OR2AK2 (olfactory receptor family 2 subfamily AK member 2)
- CNTRL (centriolin)
- CD38 (CD38 molecule)
- TAS2R13 (taste 2 receptor member 13)
- SUMO4 (small ubiquitin like modifier 4)
- TEC (tec protein tyrosine kinase)
- ANKRD36 (ankyrin repeat domain 36)
- MYO18B (myosin XVIIIB)
- MPHOSPH9 (M-phase phosphoprotein 9)
- ARL14EPL (ARF like GTPase 14 effector protein like)
- OR13C2 (olfactory receptor family 13 subfamily C member 2)
- CLEC12A (C-type lectin domain family 12 member A)
- OR13C9 (olfactory receptor family 13 subfamily C member 9)
- INSYN2B (inhibitory synaptic factor family member 2B)
- OR2L8 (olfactory receptor family 2 subfamily L member 8)
- MAGEA8 (MAGE family member A8)
- DOCK2 (dedicator of cytokinesis 2)
- ATP8B4 (ATPase phospholipid transporting 8B4 (putative))
- ZNF66 (zinc finger protein 66)
- CD96 (CD96 molecule)
- ANKRD20A2P (ankyrin repeat domain 20 family member A2, pseudogene)
- CCDC57 (coiled-coil domain containing 57)
- TAS2R9 (taste 2 receptor member 9)
- GPR52 (G protein-coupled receptor 52)
- KLHL33 (kelch like family member 33)
- ARHGEF6 (Rac/Cdc42 guanine nucleotide exchange factor 6)
- BAZ2B (bromodomain adjacent to zinc finger domain 2B)
- P2RY14 (purinergic receptor P2Y14)
- PARP8 (poly(ADP-ribose) polymerase family member 8)
- UMODL1 (uromodulin like 1)
- COL24A1 (collagen type XXIV alpha 1 chain)
- SUCNR1 (succinate receptor 1)
- OR5B21 (olfactory receptor family 5 subfamily B member 21)
- CD84 (CD84 molecule)
- CLEC1B (C-type lectin domain family 1 member B)
- SMG1 (SMG1 nonsense mediated mRNA decay associated PI3K related kinase)
- VPS13C (vacuolar protein sorting 13 homolog C)
- OR52N1 (olfactory receptor family 52 subfamily N member 1)
- KMT2C (lysine methyltransferase 2C)
- PPIP5K2 (diphosphoinositol pentakisphosphate kinase 2)
- N4BP2 (NEDD4 binding protein 2)
- MYCBP2 (MYC binding protein 2)
- PTEN (phosphatase and tensin homolog)
- OR56B1 (olfactory receptor family 56 subfamily B member 1)
- BAHCC1 (BAH domain and coiled-coil containing 1)
- TAS2R46 (taste 2 receptor member 46)
- TAS2R19 (taste 2 receptor member 19)
- ITGAE (integrin subunit alpha E)
- GSX1 (GS homeobox 1)
- CHST12 (carbohydrate sulfotransferase 12)
- MIS18BP1 (MIS18 binding protein 1)
- TAS2R50 (taste 2 receptor member 50)
- PRR23E (PRR23 family member E)
- TAS2R43 (taste 2 receptor member 43)
- CTSW (cathepsin W)
- SEPTIN6 (septin 6)
- OR13C4 (olfactory receptor family 13 subfamily C member 4)
- OR52N5 (olfactory receptor family 52 subfamily N member 5)
- OR13C5 (olfactory receptor family 13 subfamily C member 5)
- OR52H1 (olfactory receptor family 52 subfamily H member 1)
- ITGA4 (integrin subunit alpha 4)
- VPS13B (vacuolar protein sorting 13 homolog B)
- ITM2A (integral membrane protein 2A)
- TAS2R20 (taste 2 receptor member 20)
- CLEC12B (C-type lectin domain family 12 member B)
- TAS2R31 (taste 2 receptor member 31)
- P2RY10 (P2Y receptor family member 10)
- TSPAN16 (tetraspanin 16)
- LRTM3 (leucine rich repeat transmembrane protein 3)
